# PMC10748259__F8

Organism: Homo sapiens
Source: Harmonizome dataset PFOCR Pathway Figure Associations 2024
Set type: pathway
Association: protein-pathway associations extracted from figures in published literature
Measurement: association by literature curation

Antiviral effectors and cell metabolism interactions (Pathway Figure Optical Character Recognition, )

Genes (12):
- CH25H (cholesterol 25-hydroxylase)
- IFI6 (interferon alpha inducible protein 6)
- IFNAR1 (interferon alpha and beta receptor subunit 1)
- IFNAR2 (interferon alpha and beta receptor subunit 2)
- IFNLR1 (interferon lambda receptor 1)
- IRF3 (interferon regulatory factor 3)
- ISG15 (ISG15 ubiquitin like modifier)
- JAK1 (Janus kinase 1)
- OAS1 (2'-5'-oligoadenylate synthetase 1)
- RNASEL (ribonuclease L)
- STAT2 (signal transducer and activator of transcription 2)
- TYK2 (tyrosine kinase 2)

Study: PMC10748259
Link: https://pfocr.wikipathways.org/figures/PMC10748259__F8.html
